Organism: Homo sapiens
Source: Probes & Drugs

Targets (8):
- CCNA2 (cyclin A2): cellular pActivity 6.68
- CCNB1 (cyclin B1): cellular pActivity 6.04
- CCND3 (cyclin D3): cellular pActivity 6.8
- CCNE1 (cyclin E1): cellular pActivity 7.27
- CDK1 (cyclin dependent kinase 1): cellular pActivity 6.04
- CDK2 (cyclin dependent kinase 2): cellular pActivity 7.27
- CDK6 (cyclin dependent kinase 6): cellular pActivity 6.8
- GSK3B (glycogen synthase kinase 3 beta): biochemical pActivity 7.05

Compound: KY19334
